Organism: Homo sapiens
Source: Human Phenotype Ontology gene annotations

Genes with this phenotype in their diseases (7):
- BAG3 (BAG cochaperone 3): myofibrillar myopathy 6 (OMIM:612954, 1/3)
- GAA (alpha glucosidase): glycogen storage disease II (OMIM:232300)
- IGHMBP2 (immunoglobulin mu DNA binding protein 2): autosomal recessive distal spinal muscular atrophy 1 (OMIM:604320)
- MEGF10 (multiple EGF like domains 10): MEGF10-related myopathy (OMIM:614399)
- MORC2 (MORC family CW-type zinc finger 2): Autosomal dominant Charcot-Marie-Tooth disease type 2Z (ORPHA:466768, very rare)
- REEP1 (receptor accessory protein 1): spinal muscular atrophy, distal, autosomal recessive, 6 (OMIM:620011, 1/1)
- TPI1 (triosephosphate isomerase 1): Triose phosphate-isomerase deficiency (ORPHA:868, frequent)

Phenotype: Diaphragmatic paralysis
The presence of a paralyzed diaphragm.
Identifier: HP:0006597
Synonyms: Paralysed diaphragm; Paralyzed diaphragm
Parent terms: is a Paralysis; is a Diaphragmatic weakness
